positive regulation of mitotic cell cycle spindle assembly checkpoint
Nakaseomyces glabratus CBS 138, Gene Ontology annotations

Any process that increases the rate, frequency, or extent of the mitotic cell cycle spindle assembly checkpoint, a cell cycle checkpoint that delays the metaphase/anaphase transition of a mitotic nuclear division until the spindle is correctly assembled and chromosomes are attached to the spindle.

Identifier: GO:0090267
Parent terms: is a positive regulation of cell cycle process; is a positive regulation of spindle checkpoint; is a regulation of mitotic cell cycle spindle assembly checkpoint
Regulates: positively regulates mitotic spindle assembly checkpoint signaling
Aspect: biological process
Evidence codes: IEA electronic annotation

Genes annotated directly (1):
- CAGL0E05720g: acts upstream of or within, IEA
